Complete or near-complete absence of specific antibody response to tetanus vaccine
Homo sapiens, Human Phenotype Ontology gene annotations

The inability to synthesize postvaccination antibodies against a tetanus antigen, as measured by antibody titer determination following vaccination.

Identifier: HP:0410295
Parent terms: is a Decreased specific antibody response to protein vaccine

Genes with this phenotype in their diseases (15):
- AICDA (activation induced cytidine deaminase): hyper-IgM syndrome type 2 (OMIM:605258)
- ALG12 (ALG12 alpha-1,6-mannosyltransferase): ALG12-CDG (ORPHA:79324, occasional)
- ARHGEF1 (Rho guanine nucleotide exchange factor 1): immunodeficiency 62 (OMIM:618459, 2/2)
- CD247 (CD247 molecule): immunodeficiency 25 (OMIM:610163, 1/1)
- CD81 (CD81 molecule): immunodeficiency, common variable, 6 (OMIM:613496, 1/1)
- CORO1A (coronin 1A): severe combined immunodeficiency due to CORO1A deficiency (OMIM:615401, 1/1)
- DCLRE1C (DNA cross-link repair 1C): Omenn syndrome (OMIM:603554, 1/1)
- IL27RA (interleukin 27 receptor subunit alpha): Immunodeficiency 134 (Epstein-Barr virus-specific) (OMIM:621405, 1/1)
- MALT1 (MALT1 paracaspase): combined immunodeficiency due to MALT1 deficiency (OMIM:615468, 2/2)
- POLD1 (DNA polymerase delta 1, catalytic subunit): immunodeficiency 120 (OMIM:620836, 2/3)
- RAG1 (recombination activating 1): Omenn syndrome (OMIM:603554, 1/1)
- RAG2 (recombination activating 2): Omenn syndrome (OMIM:603554, 1/1)
- SEC61A1 (SEC61 translocon subunit alpha 1): immunodeficiency, common variable, 15 (OMIM:620670, 1/5)
- TNFRSF9 (TNF receptor superfamily member 9): immunodeficiency 109 with lymphoproliferation (OMIM:620282, 1/2)
- ZAP70 (zeta chain of T cell receptor associated protein kinase 70): combined immunodeficiency due to ZAP70 deficiency (OMIM:269840, 1/1)

Genes in whose patients this phenotype was looked for and not seen (2):
- SHARPIN (SHANK associated RH domain interactor): autoinflammation with episodic fever and immune dysregulation (OMIM:620795, 0/2)
- TRAF3 (TNF receptor associated factor 3): immunodeficiency 132B (OMIM:621096, 0/4)
